cellular heat acclimation
Drosophila melanogaster, Gene Ontology annotations

Any process that increases heat tolerance of a cell in response to high temperatures.

Identifier: GO:0070370
Synonyms: cellular thermotolerance
Parent terms: is a heat acclimation; is a cellular response to heat
Aspect: biological process
Evidence codes: IBA biological aspect of ancestor

Genes annotated directly (1):
- CG5446 (uncharacterized protein): involved in, IBA
